GO term: histone H3S28 kinase activity
Species: Rattus norvegicus
Database: Gene Ontology annotations
Description: Catalysis of the reaction: histone H3-serine (position 28) + ATP = histone H3-phosphoserine (position 28) + ADP. This reaction is the addition of a phosphate group to the serine residue at position 28 of histone H3.
Identifier: GO:0044022
Synonyms: histone kinase activity (H3-S28 specific); histone serine kinase activity (H3-S28 specific); histone-serine kinase activity (H3-S28 specific)
Parent terms: is a protein serine/threonine kinase activity; is a histone H3 kinase activity
Aspect: molecular function
Evidence codes: IEA electronic annotation; ISO sequence orthology

Genes annotated directly (3):
- Rps6ka5 (ribosomal protein S6 kinase A5): enables, IEA; ISO
- Aurkb (aurora kinase B): enables, ISO
- Rps6ka4 (ribosomal protein S6 kinase A4): enables, IEA; ISO
